Pinctada margaritifera: curated Gene Ontology annotations
Source: UniProt-GOA
Evidence codes: EXP inferred from experiment; ISS sequence or structural similarity

beta-N-acetylhexosaminidase activity (molecular function, GO:0004563)
- H2A0L6 (Putative beta-hexosaminidase): enables, ISS

extracellular region (cellular component, GO:0005576)
- P86872 (Methionine-rich nacre protein): located in, EXP PMID:21590302
